CLSTN2 (Homo sapiens): relations recorded in MSigDB transcription factor motif sets

CLSTN2 has its expression controlled by CUX1; FOXO4; GFI1; IL10; LEF1; MEIS1; MYOD1; ONECUT1; PRRX2; REPIN1; SP1; TFCP2; TGIF1; VSX1.